Organism: Homo sapiens
Source: Human Phenotype Ontology gene annotations

Genes with this phenotype in their diseases (1):
- FTCD (formimidoyltransferase cyclodeaminase): Formiminoglutamic aciduria (ORPHA:51208, very frequent)

Genes in whose patients this phenotype was looked for and not seen (6):
- CUBN : Imerslund-Grasbeck syndrome type 1 (OMIM:261100, 0/1)
- DHFR (dihydrofolate reductase): constitutional megaloblastic anemia with severe neurologic disease (OMIM:613839, 0/3)
- MMADHC : Homocystinuria-megaloblastic anemia cblD type (OMIM:620952, 0/1)
- MTR (5-methyltetrahydrofolate-homocysteine methyltransferase): methylcobalamin deficiency type cblG (OMIM:250940, 0/1)
- TCN2 (transcobalamin 2): transcobalamin II deficiency (OMIM:275350, 0/1)
- SLC19A1 (solute carrier family 19 member 1): immunodeficiency 114 (OMIM:620603, 0/2)

Further genes annotated to more specific terms (8):
- OTUD5 (OTU deubiquitinase 5)
- AMN (amnion associated transmembrane protein)
- SLC46A1 (solute carrier family 46 member 1)
- MMADHC (metabolism of cobalamin associated D)
- ZNF699 (zinc finger protein 699)
- HLA-DQA1 (major histocompatibility complex, class II, DQ alpha 1)
- CUBN (cubilin)
- HLA-DQB1 (major histocompatibility complex, class II, DQ beta 1)

Phenotype: Abnormal circulating folate concentration
Any deviation from the normal concentration of folate in the blood circulation.
Identifier: HP:0040087
Synonyms: Abnormal blood folate concentration; Abnormal serum folate; Abnormality of folate in blood
Parent terms: is a Abnormal circulating vitamin concentration
Child terms with annotated genes: Increased circulating folate concentration (2); Decreased circulating folate concentration (5); Abnormal circulating 5-methyltetrahydrofolate concentration (2)
